Set: Th17-Cell Activation in Crohn's Disease
Species: Homo sapiens
Database: Enrichr library Elsevier Pathway Collection
Set type: genes taking part in a curated pathway
Resource: http://www.transgene.ru/disease-pathways/

Genes (41):
- CCL20 (C-C motif chemokine ligand 20)
- CCR6 (C-C motif chemokine receptor 6)
- CD247 (CD247 molecule)
- CD28 (CD28 molecule)
- CD3D (CD3 delta subunit of T-cell receptor complex)
- CD3E (CD3 epsilon subunit of T-cell receptor complex)
- CD3G (CD3 gamma subunit of T-cell receptor complex)
- CD4 (CD4 molecule)
- CD80 (CD80 molecule)
- FCER1G (Fc epsilon receptor Ig)
- FOXP3 (forkhead box P3)
- IL10 (interleukin 10)
- IL12A (interleukin 12A)
- IL12B (interleukin 12B)
- IL12RB1 (interleukin 12 receptor subunit beta 1)
- IL12RB2 (interleukin 12 receptor subunit beta 2)
- IL17A (interleukin 17A)
- IL17F (interleukin 17F)
- IL2 (interleukin 2)
- IL21 (interleukin 21)
- IL21R (interleukin 21 receptor)
- IL22 (interleukin 22)
- IL23A (interleukin 23 subunit alpha)
- IL23R (interleukin 23 receptor)
- IL2RA (interleukin 2 receptor subunit alpha)
- IL6 (interleukin 6)
- IL6R (interleukin 6 receptor)
- JAK2 (Janus kinase 2)
- JAK3 (Janus kinase 3)
- LAT (linker for activation of T cells)
- LCK (LCK proto-oncogene, Src family tyrosine kinase)
- RORC (RAR related orphan receptor C)
- STAT3 (signal transducer and activator of transcription 3)
- STAT5A (signal transducer and activator of transcription 5A)
- TGFB1 (transforming growth factor beta 1)
- TGFBR1 (transforming growth factor beta receptor 1)
- TNFSF15 (TNF superfamily member 15)
- TRA (T cell receptor alpha locus)
- TRB (T cell receptor beta locus)
- TYK2 (tyrosine kinase 2)
- ZAP70 (zeta chain of T cell receptor associated protein kinase 70)
